# Fibrillary Astrocytoma

Organism: Homo sapiens
Source: Enrichr library DisGeNET
Set type: genes associated with a disease
Resource: https://www.disgenet.org

Genes (32):
IDH1, LATS2, HRAS, BCL2, MET, BRAF, HEY1, HIF1A, NCOA3, MGMT, ESR1, KIAA1549, LATS1, MMP9, HGF, TERT, KRAS, MMP3, NTRK2, DLL3, ACVR1, HEY2, PTPN11, ESR2, AR,
NOTCH1, NF1, NOTCH2, FGFR1, IDH2, TP53, NDRG1
